# proliferative region

Organism: Danio rerio
Source: Alliance of Genome Resources curated wild-type expression
Aspect: zebrafish anatomy
Further genes annotated only to more specific terms: 576

Anatomical cluster which consists of rapidly dividing cells.

Genes expressed here (125):
- smc4 (structural maintenance of chromosomes 4): (Segmentation:14-19 somites, RNA in situ); (Segmentation:5-9 somites, RNA in situ); 9 more
- hist1h2a2 (histone cluster 1 H2A family member 2): (Pharyngula:High-pec, RNA in situ); (Segmentation:1-4 somites, RNA in situ); 10 more
- rrm2 (ribonucleotide reductase M2 polypeptide): (Segmentation:20-25 somites, RNA in situ); (Segmentation:26+ somites, RNA in situ); 6 more
- im:7138882 (im:7138882): (Pharyngula:Prim-5, RNA in situ); (Pharyngula:Prim-15, RNA in situ); 4 more
- nuf2 (UF2 component of NDC80 kinetochore complex): (Pharyngula:Prim-5, RNA in situ); (Pharyngula:Prim-15, RNA in situ); 6 more
- cdca3 (cell division cycle associated 3): (Pharyngula:Prim-25, RNA in situ); (Segmentation:10-13 somites, RNA in situ); 9 more
- pold1 (polymerase (DNA directed), delta 1, catalytic subunit): (Gastrula:Shield, RNA in situ); (Pharyngula:Prim-5, RNA in situ); 15 more
- tp53 (tumor protein p53): (Hatching:Long-pec, RNA in situ) PMID:18287205; (Hatching:Long-pec, RNA in situ) PMID:26225764
- armc1l (armadillo repeat containing 1, like): (Pharyngula:Prim-25, RNA in situ); (Segmentation:20-25 somites, RNA in situ); 9 more
- cdc6 (cell division cycle 6 homolog (S. cerevisiae)): (Hatching:Long-pec, RNA in situ); (Gastrula:75%-epiboly, RNA in situ); 15 more
- kif23 (kinesin family member 23): (Segmentation:14-19 somites, RNA in situ); (Gastrula:Shield, RNA in situ); 15 more
- si:ch211-251b21.1 (si:ch211-251b21.1): (Larval:Day 5, RNA in situ); (Pharyngula:Prim-25, RNA in situ); 2 more
- sack1d (scaffolding CK1 anchoring protein D): (Pharyngula:Prim-5, RNA in situ); (Gastrula:90%-epiboly, RNA in situ); 15 more
- aurkb (aurora kinase B): (Segmentation:20-25 somites, RNA in situ); (Pharyngula:Prim-25, RNA in situ); 15 more
- glula (glutamate-ammonia ligase (glutamine synthase) a): (Larval:Protruding-mouth, RNA in situ); (Larval:Day 5, RNA in situ)
- depdc1 (DEP domain containing 1): (Pharyngula:Prim-15, RNA in situ); (Pharyngula:Prim-5, RNA in situ); 15 more
- creb1a (cAMP responsive element binding protein 1a): (Adult, immunohistochemistry) PMID:17531969
- ccna2 (cyclin A2): (Segmentation:10-13 somites, RNA in situ); (Pharyngula:Prim-25, RNA in situ); 9 more
- mki67 (marker of proliferation Ki-67): (Pharyngula:High-pec, RNA in situ); (Hatching:Long-pec, RNA in situ)
- mcm4 (minichromosome maintenance complex component 4): (Pharyngula:Prim-5, RNA in situ); (Segmentation:5-9 somites, RNA in situ); 10 more
- tk1 (thymidine kinase 1, soluble): (Segmentation:14-19 somites, RNA in situ); (Hatching:Long-pec, RNA in situ); 9 more
- prc1a (protein regulator of cytokinesis 1a): (Hatching:Long-pec, RNA in situ); (Gastrula:Germ-ring, RNA in situ); 15 more
- ghdc (GH3 domain containing): (Pharyngula:High-pec, RNA in situ); (Pharyngula:Prim-15, RNA in situ); 9 more
- parp2 (poly (ADP-ribose) polymerase 2): (Segmentation:20-25 somites, RNA in situ); (Segmentation:26+ somites, RNA in situ); 6 more
- dla (deltaA): (Pharyngula:Prim-5, RNA in situ) PMID:20146251
- sapcd2 (suppressor APC domain containing 2): (Segmentation:1-4 somites, RNA in situ); (Segmentation:10-13 somites, RNA in situ); 9 more
- atp6v1d (ATPase H+ transporting V1 subunit D): (Pharyngula:High-pec, RNA in situ); (Hatching:Long-pec, RNA in situ)
- mcm2 (minichromosome maintenance complex component 2): (Pharyngula:Prim-15, RNA in situ); (Segmentation:1-4 somites, RNA in situ); 15 more
- nup88 (nucleoporin 88): (Segmentation:20-25 somites, RNA in situ); (Pharyngula:Prim-25, RNA in situ)
- dnaja2a (DnaJ heat shock protein family (Hsp40) member A2a): (Hatching:Long-pec, RNA in situ)
- septin12 (septin 12): (Larval:Day 4, RNA in situ) PMID:39672481
- kmt5ab (lysine methyltransferase 5Ab): (Segmentation:26+ somites, RNA in situ); (Gastrula:90%-epiboly, RNA in situ); 15 more
- h1-10 (H1.10 linker histone): (Segmentation:20-25 somites, RNA in situ); (Pharyngula:Prim-5, RNA in situ); 5 more
- exo1 (exonuclease 1): (Gastrula:Shield, RNA in situ); (Gastrula:Bud, RNA in situ); 15 more
- cdt1 (chromatin licensing and DNA replication factor 1): (Gastrula:90%-epiboly, RNA in situ); (Segmentation:26+ somites, RNA in situ); 15 more
- npepps (aminopeptidase puromycin sensitive): (Segmentation:10-13 somites, RNA in situ); (Pharyngula:Prim-15, RNA in situ); 9 more
- mcm3 (minichromosome maintenance complex component 3): (Segmentation:14-19 somites, RNA in situ); (Segmentation:26+ somites, RNA in situ); 15 more
- plk1 (polo-like kinase 1 (Drosophila)): (Pharyngula:Prim-25, RNA in situ); (Pharyngula:Prim-5, RNA in situ); 9 more
- haus4 (HAUS augmin like complex subunit 4): (Segmentation:26+ somites, RNA in situ); (Hatching:Long-pec, RNA in situ); 9 more
- ccne2 (cyclin E2): (Hatching:Long-pec, RNA in situ); (Pharyngula:Prim-25, RNA in situ); 9 more
- bub1bb (BUB1 mitotic checkpoint serine/threonine kinase Bb): (Pharyngula:Prim-5, RNA in situ); (Segmentation:20-25 somites, RNA in situ); 4 more
- wdhd1 (WD repeat and HMG-box DNA binding protein 1): (Segmentation:14-19 somites, RNA in situ); (Segmentation:26+ somites, RNA in situ); 15 more
- rassf1 (Ras association domain family member 1): (Segmentation:5-9 somites, RNA in situ); (Segmentation:14-19 somites, RNA in situ); 7 more
- fen1 (flap structure-specific endonuclease 1): (Segmentation:14-19 somites, RNA in situ); (Hatching:Long-pec, RNA in situ); 6 more
- smc2 (structural maintenance of chromosomes 2): (Segmentation:10-13 somites, RNA in situ); (Segmentation:14-19 somites, RNA in situ); 9 more
- mibp (muscle-specific beta 1 integrin binding protein): (Segmentation:14-19 somites, RNA in situ); (Pharyngula:High-pec, RNA in situ); 6 more
- dnmt1 (DNA methyltransferase 1): (Segmentation:20-25 somites, RNA in situ); (Pharyngula:High-pec, RNA in situ); 9 more
- h2bk1 (H2B.K variant histone 1): (Segmentation:10-13 somites, RNA in situ); (Gastrula:50%-epiboly, RNA in situ); 16 more
- si:ch211-132d3.4 (si:ch211-132d3.4): (Pharyngula:Prim-25, RNA in situ); (Larval:Protruding-mouth, RNA in situ); 1 more
- kif11 (kinesin family member 11): (Segmentation:5-9 somites, RNA in situ); (Segmentation:14-19 somites, RNA in situ); 15 more
- cdca7a (cell division cycle associated 7a): (Pharyngula:High-pec, RNA in situ); (Segmentation:14-19 somites, RNA in situ); 4 more
- im:7138693 (im:7138693): (Pharyngula:Prim-5, RNA in situ); (Segmentation:20-25 somites, RNA in situ); 6 more
- zic3 (zic family member 3 heterotaxy 1 (odd-paired homolog, Drosophila)): (Pharyngula:Prim-25, RNA in situ); (Larval:Protruding-mouth, RNA in situ)
- tacc2 (transforming, acidic coiled-coil containing protein 2): (Hatching:Long-pec, RNA in situ); (Pharyngula:High-pec, RNA in situ)
- pcna (proliferating cell nuclear antigen): (Segmentation:20-25 somites, RNA in situ); (Pharyngula:Prim-5, RNA in situ); 16 more
- incenp (inner centromere protein): (Segmentation:20-25 somites, RNA in situ); (Pharyngula:Prim-15, RNA in situ); 6 more
- g2e3 (G2/M-phase specific E3 ubiquitin protein ligase): (Segmentation:1-4 somites, RNA in situ); (Segmentation:20-25 somites, RNA in situ); 5 more
- racgap1 (Rac GTPase activating protein 1): (Pharyngula:Prim-5, RNA in situ); (Segmentation:10-13 somites, RNA in situ); 15 more
- her4.5 (hairy-related 4, tandem duplicate 5): (Pharyngula:High-pec, RNA in situ); (Hatching:Long-pec, RNA in situ); 2 more
- slbp (stem-loop histone mRNA binding protein): (Segmentation:20-25 somites, RNA in situ); (Pharyngula:Prim-25, RNA in situ); 4 more
- prim1 (DNA primase subunit 1): (Hatching:Long-pec, RNA in situ) PMID:18287205
- gins1 (GINS complex subunit 1 (Psf1 homolog)): (Segmentation:26+ somites, RNA in situ); (Segmentation:20-25 somites, RNA in situ); 5 more
- rnpc3 (RNA-binding region (RNP1, RRM) containing 3): (Hatching:Long-pec, RNA in situ) PMID:24516132; (Larval:Protruding-mouth, RNA in situ) PMID:24516132
- rtkn2 (rhotekin 2): (Segmentation:1-4 somites, RNA in situ); (Segmentation:14-19 somites, RNA in situ); 9 more
- im:7160421: (Pharyngula:High-pec, RNA in situ); (Pharyngula:Prim-5, RNA in situ); 9 more
- mt2 (metallothionein 2): (Segmentation:10-13 somites, RNA in situ); (Pharyngula:Prim-15, RNA in situ); 9 more
- cdca8 (cell division cycle associated 8): (Segmentation:5-9 somites, RNA in situ); (Pharyngula:Prim-15, RNA in situ); 9 more
- notch1b (notch receptor 1b): (Segmentation:14-19 somites, RNA in situ) PMID:27339293; (Segmentation:5-9 somites, RNA in situ) PMID:27339293; 1 more
- sb:cb206 (sb:cb206): (Segmentation:10-13 somites, RNA in situ); (Segmentation:5-9 somites, RNA in situ); 2 more
- cdc14b (cell division cycle 14B): (Pharyngula:Prim-25, RNA in situ); (Hatching:Long-pec, RNA in situ); 6 more
- gspt1l (G1 to S phase transition 1, like): (Hatching:Long-pec, RNA in situ) PMID:28285134; (Pharyngula:Prim-25, RNA in situ) PMID:28285134; 1 more
- dtl (denticleless E3 ubiquitin protein ligase adapter): (Segmentation:14-19 somites, RNA in situ)
- kif20bb (kinesin family member 20Bb): (Pharyngula:Prim-25, RNA in situ); (Segmentation:14-19 somites, RNA in situ); 9 more
- her4.1 (hairy-related 4, tandem duplicate 1): (Pharyngula:Prim-25, RNA in situ); (Larval:Protruding-mouth, RNA in situ); 2 more
- asf1ba (anti-silencing function 1B histone chaperone a): (Segmentation:10-13 somites, RNA in situ); (Pharyngula:High-pec, RNA in situ); 9 more
- tpx2 (TPX2 microtubule nucleation factor): (Segmentation:14-19 somites, RNA in situ); (Segmentation:10-13 somites, RNA in situ); 9 more
- hmmr (hyaluronan mediated motility receptor): (Gastrula:90%-epiboly, RNA in situ); (Gastrula:50%-epiboly, RNA in situ); 15 more
- ccnb1 (cyclin B1): (Pharyngula:Prim-5, RNA in situ); (Pharyngula:Prim-25, RNA in situ); 16 more
- ttk (ttk protein kinase): (Pharyngula:Prim-15, RNA in situ); (Pharyngula:Prim-25, RNA in situ); 7 more
- pole (polymerase (DNA directed), epsilon): (Segmentation:10-13 somites, RNA in situ); (Segmentation:1-4 somites, RNA in situ); 9 more
- rrm1 (ribonucleotide reductase M1 polypeptide): (Segmentation:26+ somites, RNA in situ); (Pharyngula:Prim-25, RNA in situ); 6 more
- wu:fb16e05 (wu:fb16e05): (Pharyngula:Prim-5, RNA in situ); (Segmentation:20-25 somites, RNA in situ)
- ccnb2 (cyclin B2): (Pharyngula:High-pec, RNA in situ); (Pharyngula:Prim-15, RNA in situ); 15 more
- pou3f3a (POU class 3 homeobox 3a): (Adult, RNA in situ) PMID:9507055
- pif1 (PIF1 5'-to-3' DNA helicase homolog (S. cerevisiae)): (Pharyngula:Prim-25, RNA in situ); (Pharyngula:High-pec, RNA in situ); 6 more
- nusap1 (nucleolar and spindle associated protein 1): (Segmentation:26+ somites, RNA in situ); (Pharyngula:Prim-25, RNA in situ); 11 more
- dlgap5 (DLG associated protein 5): (Pharyngula:High-pec, RNA in situ); (Pharyngula:Prim-25, RNA in situ); 6 more
- septin10 (septin 10): (Larval:Day 4, RNA in situ) PMID:39672481; (Hatching:Long-pec, RNA in situ) PMID:39672481
- kpna2 (karyopherin subunit alpha 2): (Segmentation:26+ somites, RNA in situ); (Gastrula:Shield, RNA in situ); 16 more
- cdca2 (cell division cycle associated 2): (Segmentation:1-4 somites, RNA in situ); (Segmentation:14-19 somites, RNA in situ); 15 more
- chek2 (checkpoint kinase 2): (Hatching:Long-pec, RNA in situ) PMID:18287205
- cenpf (centromere protein F): (Segmentation:10-13 somites, RNA in situ); (Segmentation:1-4 somites, RNA in situ); 9 more
- zfp36l1a (ZFP36 like 1 zinc finger CCCH-type a): (Hatching:Long-pec, RNA in situ)
- shcbp1 (SHC SH2-domain binding protein 1): (Hatching:Long-pec, RNA in situ); (Pharyngula:Prim-5, RNA in situ); 6 more
- chst2b (carbohydrate sulfotransferase 2b): (Segmentation:20-25 somites, RNA in situ)
- h2ax (H2A.X variant histone): (Pharyngula:Prim-15, RNA in situ); (Pharyngula:Prim-5, RNA in situ); 9 more
- sb:cb172 (sb:cb172): (Pharyngula:Prim-5, RNA in situ); (Pharyngula:High-pec, RNA in situ); 6 more
- zgc:110425 (zgc:110425): (Segmentation:14-19 somites, RNA in situ); (Pharyngula:Prim-25, RNA in situ); 16 more
- melk (maternal embryonic leucine zipper kinase): (Segmentation:1-4 somites, RNA in situ); (Segmentation:10-13 somites, RNA in situ); 15 more
- zic1 (zic family member 1 (odd-paired homolog, Drosophila)): (Pharyngula:Prim-25, RNA in situ); (Hatching:Long-pec, RNA in situ)
- cdc20 (cell division cycle 20 homolog): (Pharyngula:Prim-15, RNA in situ); (Segmentation:26+ somites, RNA in situ); 9 more
- cct5 (chaperonin containing TCP1, subunit 5 (epsilon)): (Gastrula:Shield, RNA in situ); (Hatching:Long-pec, RNA in situ); 8 more
- hist2h2l (histone 2, H2, like): (Gastrula:75%-epiboly, RNA in situ); (Segmentation:5-9 somites, RNA in situ); 15 more
- slx4ip (SLX4 interacting protein): (Pharyngula:Prim-15, RNA in situ); (Pharyngula:Prim-5, RNA in situ); 4 more
- dck (deoxycytidine kinase): (Pharyngula:Prim-25, RNA in situ); (Segmentation:20-25 somites, RNA in situ); 9 more
- luzp1 (leucine zipper protein 1): (Segmentation:20-25 somites, RNA in situ); (Pharyngula:Prim-5, RNA in situ); 1 more
- skp2 (S-phase kinase-associated protein 2, E3 ubiquitin protein ligase): (Pharyngula:Prim-5, RNA in situ); (Segmentation:14-19 somites, RNA in situ); 2 more
- hells (helicase, lymphoid specific): (Pharyngula:Prim-5, RNA in situ); (Segmentation:26+ somites, RNA in situ); 9 more
- hist2h3ca1 (histone 2, H3ca1): (Segmentation:5-9 somites, RNA in situ); (Segmentation:26+ somites, RNA in situ); 15 more
- orc1 (origin recognition complex, subunit 1): (Pharyngula:Prim-25, RNA in situ); (Pharyngula:Prim-15, RNA in situ); 6 more
- zgc:110540 (zgc:110540): (Segmentation:5-9 somites, RNA in situ); (Hatching:Long-pec, RNA in situ); 9 more
- ccnd1 (cyclin D1): (Pharyngula:Prim-5, RNA in situ); (Hatching:Long-pec, RNA in situ); 1 more
- mcm6 (minichromosome maintenance complex component 6): (Segmentation:5-9 somites, RNA in situ); (Gastrula:90%-epiboly, RNA in situ); 15 more
- neurog1 (neurogenin 1): (Segmentation:26+ somites, RNA in situ); (Pharyngula:Prim-5, RNA in situ); 1 more
- cep55l (centrosomal protein 55 like): (Segmentation:20-25 somites, RNA in situ); (Pharyngula:Prim-15, RNA in situ); 15 more
- zgc:112399 (zgc:112399): (Pharyngula:Prim-25, RNA in situ); (Gastrula:Bud, RNA in situ); 16 more
- e2f8 (E2F transcription factor 8): (Segmentation:1-4 somites, RNA in situ); (Pharyngula:Prim-15, RNA in situ); 9 more
- tacc3 (transforming, acidic coiled-coil containing protein 3): (Hatching:Long-pec, RNA in situ); (Gastrula:50%-epiboly, RNA in situ); 15 more
- ndc80 (NDC80 kinetochore complex component): (Gastrula:50%-epiboly, RNA in situ); (Segmentation:5-9 somites, RNA in situ); 15 more
- dkc1 (dyskerin pseudouridine synthase 1): (Hatching:Long-pec, RNA in situ) PMID:32554502
- neo1a (neogenin 1a): (Hatching:Long-pec, RNA in situ) PMID:22214306
- ncapd2 (non-SMC condensin I complex, subunit D2): (Hatching:Long-pec, RNA in situ); (Pharyngula:Prim-15, RNA in situ); 2 more
- hjurp (Holliday junction recognition protein): (Segmentation:5-9 somites, RNA in situ); (Segmentation:10-13 somites, RNA in situ); 5 more
- mad2l1 (MAD2 mitotic arrest deficient-like 1 (yeast)): (Segmentation:20-25 somites, RNA in situ); (Segmentation:5-9 somites, RNA in situ); 9 more
- mcm5 (minichromosome maintenance complex component 5): (Gastrula:75%-epiboly, RNA in situ); (Gastrula:90%-epiboly, RNA in situ); 16 more

Identifier: ZFA:0000098
Parent terms: is a anatomical cluster
Child terms with annotated genes: ventricular zone (410); ciliary marginal zone (185); apical ectodermal ridge (70)
